Organism: Homo sapiens
Source: Enrichr library Rummagene signatures
Set type: gene sets mined from supplementary tables of open-access papers
Resource: https://rummagene.com/

Labelled down (428):
CCL3 AREG CYS1 AIF1L ANO6 HCK NTRK2 ADRB1 MXRA7 OLFML2A CRYAB UBASH3B HCAR2 GSTM5 HPGDS OMD SGCA SERF2 PER1 GMFG FAM43A PPP2R2B CRIP1 PAPSS1 TRPV2
NAP1L5 OSR1 C7 PF4V1 CD36 STON1 RBMS3 QKI SFTPA1 CLEC3B FABP4 ADAMTS15 LST1 MVB12B CCL4 CCDC85A SEC14L1 CLEC14A CDH23 ADH1A CDC14A OTUD1 GPM6A EGR3 GPIHBP1
TMSB15A HBA1 ARHGAP28 LCAT SIGLEC24P AMOTL2 SOCS3 PRELP TSC22D1 CCL4L2 TM6SF1 AP1S2 SULT1A1 CES1 TAMALIN GPR146 FCGR1BP GPR152 ADARB1 NKG7 PDLIM1 APLN EHD2 FCGR3A CXCL2
EGFL8 CYGB SERPING1 BEND7 SULT1A4 GPRIN2 BST1 TPPP LRRFIP1 RAMP3 ENG PKN3 SLC29A3 RILPL2 OLFML3 SNX22 KANK3 TMCC3 COL5A3 FOS RBP4 CXCL3 THBD SIGLEC1 MATN2
SPRYD7 CCL3L3 VSIG4 COL4A5 RTKN2 IER2 DUSP1 AGER HBB DAB2IP TNF SULT1A3 RETN GJC2 CCL2 TMEM88 MYZAP ROR1 MT2A CAV2 HLA-DRA PPP1R3C CD52 SIRPA C5AR1
MGP ROBO3 AKAP12 GPX3 IL6 LAMB2 ADAMTSL4 ADRB2 JAM2 FBLN1 CCN2 SYT15 ANKRD37 MAP3K20 TPSB2 SERPINA3 FKBP1B TUBB6 GYPC SOSTDC1 MS4A4A CCN5 FAM89A HHIP ABCC9
RGS9 PEBP4 SCARA3 CSF3R ALOX5AP LTB4R2 STON1-GTF2A1L DIPK2B HEYL S100A3 H3-3A ADH1C H3-5 ADH1B NOVA2 ZNF365 SYN2 SCARA5 SNAI1 PEAR1 HBA2 CD163 PGAP4 SYNPO2 FCER1G
SOX17 IL17D JUNB CCL3L1 DACT3 SIGLECL1 CCL21 AQP1 TYROBP SOD3 CLDN18 CFD GSTM1 CITED4 HACD1 HIGD1B COL13A1 SYT15B COX4I2 STX11 UPK3B RARRES2 ARC SLC35A1 FABP5
KCNJ8 MS4A4E MSX1 SGCE S1PR1 EMP3 SPRING1 TPSAB1 MYL9 HSD17B6 PTGDS HCAR3 GLIPR2 SFRP1 CXCL1 LGI4 MCAM HRCT1 CLDN22 GADD45B FCER1A ST6GALNAC3 CBX7 CST6 SYNGR1
KCNMB4 GPM6B SPOCK2 GNG11 CSRNP1 PCSK9 SPARCL1 CLIC3 PDLIM2 PCDHB4 ECSCR GSTM2 IGFN1 TSHZ3 GNG2 PLA2G4C ITGAM LRCH1 SRPX FLYWCH1 C1QA ROBO4 KIF26A NFKBIA TBX2
RGS16 FBXL7 S100A8 MATN3 MYOC NOTCH4 WNT7A DNMT3A ITM2A CDC42EP2 PECAM1 LMTK1 LILRA5 TNNC1 FZD4 SGCD PCDHB3 FOXF1 CPB2 SFTPC SH3BGRL CAVIN1 PPP1R14A NPR3 CD93
AGTPBP1 ABCB1 NKD2 PLXND1 RASIP1 DRC3 SULT1C3 APOBR FIBIN DOK2 GFOD1 LDB2 FXYD1 IZUMO4 FERMT2 FABP5P3 ANO1 ANXA2 RBPMS2 ANXA3 WFDC1 FSTL3 ANXA2P2 TCF21 KLF2
CD69 EFNB1 PAPSS2 CNRIP1 ANXA8 PILRB ZFP36 RGS2 FPR1 SAMHD1 MSR1 CFL2 GAS1 POLR2M BMP2 CASP1 CHRM1 TSPAN2 MYOZ1 RASL12 BCL2A1 EGR1 CTSH FCGR3B MS4A7
SULT1C4 PRSS23 LEPR EMP2 MDGA1 HSPA12B PMP22 ZNF853 KAZN SYDE1 OBSCN ANXA1 JUN MARK3 SULT1A2 CCBE1 PF4 HSPB7 FLT4 CCL18 CXCL12 SFTPA2 EMCN PRAM1 SYNPO
BCL6B CCL4L1 HBD SH2B3 CES1P1 KCNK3 IQSEC3 FOLR2 ACE DPEP2 TMEM273 ID4 SOX7 MASP1 RNASE1 MT1X PCDH12 S100A4 CREM IGFBP6 AHNAK EGFL6 LAMA4 VAT1 RGCC
FAM162B SLCO3A1 GUCY1A1 PALMD MTURN SOX18 HSPB2 SMAD6 FZD1 FUT1 FADS3 PPM1F YPEL4 TENT5B NRARP C1QB GIMAP1 SERPINB6 FTL KLF9 TMEM204 RCAN1 DEPP1 LRRC4B CCR1
ID1 PROS1 SEMA5A ID2 DEFA5 FOLR3 EFNB2 ATP1A2 DCN SCGB3A2 PRSS21 RBP7 CD300C EFEMP2 FCGR1A ANXA8L1 CAMK2N1 GCOM1 BTG2 LTBP2 OSCAR RRAS AFAP1L1 GJA4 ADAMTS8
SYN3 EGFL7 SRGN

Gene set: PMC5312331-oncotarget-07-59556-s003.xlsx-Tumor VS Normal down-466-Downregulated mRNAs In Ten Samples
Study: PMC5312331
